Organism: Gallus gallus
Source: Gene Ontology annotations
Aspect: molecular function
Evidence codes: IBA biological aspect of ancestor; IEA electronic annotation

Genes annotated directly (2):
- TRMT44: enables, IBA; IEA
- ALKBH8: enables, IEA

Further genes annotated to more specific terms (2):
TRMT2A, TRMT2B

GO term: tRNA (uridine) methyltransferase activity
Catalysis of the transfer of a methyl group from a donor to a uracil residue in a tRNA molecule.
Identifier: GO:0016300
Synonyms: tRNA (uracil) methyltransferase activity
Parent terms: is a tRNA methyltransferase activity
Child terms with annotated genes: tRNA (uracil(54)-C5)-methyltransferase activity, S-adenosyl methionine-dependent (2); tRNA (5-carboxymethyluridine(34)-5-O)-methyltransferase activity (1); tRNA(Ser) (uridine(44)-2'-O-ribose)-methyltransferase activity (1)
